Regulator (lncRNA or gene): GAS5 (growth arrest specific 5)
Species: Homo sapiens
Database: LncTarD

Positively regulated targets (48):
- ACE2 (angiotensin converting enzyme 2): Respiratory failure, ceRNA(miR-200c-3p), apoptosis process(+);cancer progression(+); PMID 30440128
- APOBEC3C (apolipoprotein B mRNA editing enzyme catalytic subunit 3C): Breast cancer, ceRNA(miR-103), immune response(+);tumorigenesis(+); PMID 34933738
- ATG3 (autophagy related 3): Breast cancer, ceRNA(miR-23a), cell autophagy(+); PMID 30007957
- BAK1 (BCL2 antagonist/killer 1): Epithelial ovarian cancer, apoptosis process(+); PMID 26503132
- BAX (BCL2 associated X, apoptosis regulator): Epithelial ovarian cancer, apoptosis process(+); PMID 26503132
- BCL2 (BCL2 apoptosis regulator): Osteoarthritis, ceRNA(miR-34a), cell proliferation(-);apoptosis process(+);inflammatory response(+); PMID 31894330
- CALM2 (calmodulin 2): Myocardial infarction, ceRNA(miR-525-5p), cell proliferation(-);apoptosis process(+); PMID 31429119
- CASP3 (caspase 3): Epithelial ovarian cancer, apoptosis process(+); PMID 26503132
- CASP9 (caspase 9): Epithelial ovarian cancer, apoptosis process(+); PMID 26503132
- Caspase3: Rheumatoid arthritis, apoptosis process(-);PI3K/AKT signaling pathway(+); PMID 30232236
- Caspase9: Rheumatoid arthritis, apoptosis process(-);PI3K/AKT signaling pathway(+); PMID 30232236
- CDKN1A (cyclin dependent kinase inhibitor 1A): Gastric cancer, cell proliferation(+);cell cycle(+); PMID 26278580, 25959498, 24884417
- CDKN1B (cyclin dependent kinase inhibitor 1B): Prostate cancer, transcriptional regulation, cell proliferation(-); Liver fibrosis, ceRNA(miR-222), cell proliferation(-); PMID 28396462, 26446789
- CDKN2B (cyclin dependent kinase inhibitor 2B): Follicular thyroid carcinoma, ceRNA(miR-221-3p), cell cycle(-);cell proliferation(-); PMID 34130294
- Cyclin D1: Oral squamous cell carcinoma, cell proliferation(+);cell invasion(+);cell migration(+);epithelial to mesenchymal transition(+); PMID 30576678
- DDIT3 (DNA damage inducible transcript 3): Hepatocellular carcinoma, apoptosis process(+);tumor growth(-);CHOP signaling pathway(+); PMID 34636091
- DIRAS3 (DIRAS family GTPase 3): Osteosarcoma, ceRNA(miR-221), cell growth(-);epithelial to mesenchymal transition(-); PMID 28519068
- FN1 (fibronectin 1): Diabetic kidney disease, ceRNA(miR-96-5p), cancer progression(+); PMID 31810140
- FOXO3 (forkhead box O3): Colorectal cancer, ceRNA(miR-182-5p), cell proliferation(-);apoptosis process(+); Cardiovascular system disease, ceRNA(miR-23a), WNT/beta-catenin signaling pathway(-); PMID 30066886, 30188595, 28899782
- GSK3ª┬: Oral squamous cell carcinoma, ceRNA(miR-1297), apoptosis process(+);cell growth(-); PMID 31583913
- HDAC4 (histone deacetylase 4): Rheumatoid arthritis, ceRNA(miR-128-3p), apoptosis process(+);cell migration(-);cell invasion(-);inflammatory response(-); PMID 33611674
- HMGB1 (high mobility group box 1): Prostate cancer, ceRNA(miR-1284), cell proliferation(+);cell metastasis(+);angiogenesis(+); PMID 31916466
- HOXA5 (homeobox A5): Ovarian cancer, ceRNA(miR-196a-5p), cancer progression(-); PMID 30201235
- IER3 (immediate early response 3): Cervical cancer, ceRNA(miR-106b), cell radiosensitivity(+); PMID 32154165
- INPP5D (inositol polyphosphate-5-phosphatase D): Childhood pneumonia, ceRNA(miR-155), apoptosis process(-); PMID 34758804
- KCNK3 (potassium two pore domain channel subfamily K member 3): Hypoxic pulmonary hypertension, ceRNA(miR-23b-3p), cell proliferation(-);cell migration(-); PMID 33010302
- KLF2 (KLF transcription factor 2): Osteoarthritis, apoptosis process(-);inflammatory response(-);NF-kB signaling pathway(+); PMID 29448248
- MKI67 (marker of proliferation Ki-67): Oral squamous cell carcinoma, cell proliferation(+);cell invasion(+);cell migration(+);epithelial to mesenchymal transition(+); PMID 30576678
- N-cadherin: Oral squamous cell carcinoma, cell proliferation(+);cell invasion(+);cell migration(+);epithelial to mesenchymal transition(+); PMID 30576678
- p62: Malignant glioma, cell autophagy(-);mTOR signaling pathway(+); Malignant glioma, chemoresistance(+);mTOR signaling pathway(+); PMID 30317677
- PCNA (proliferating cell nuclear antigen): Oral squamous cell carcinoma, cell proliferation(+);cell invasion(+);cell migration(+);epithelial to mesenchymal transition(+); PMID 30576678
- PDCD4 (programmed cell death 4): Atherosclerosis, ceRNA(miR-21), cell proliferation(+);apoptosis process(-); Hepatocellular carcinoma, ceRNA(miR-21), cell migration(-);cell invasion(-); PMID 30205366, 26404135
- PTEN (phosphatase and tensin homolog): Cervical cancer, chemoresistance(-); Cardiac fibrosis, ceRNA(miR-21), cell proliferation(-);cell growth(-);fibrotic(-); Pancreatic cancer, ceRNA(miR-32-5p), cell metastasis(-); Non-small cell lung cancer, ceRNA(miR-21), chemosensitivity(+); Her2-receptor positive breast cancer, ceRNA(miR-21), chemoresistance(+);cell proliferation(+); Endometrial cancer, ceRNA(miR-103a-3p), apoptosis process(+); Hepatocellular carcinoma, ceRNA(miR-21), cell migration(-);cell invasion(-); Osteosarcoma, ceRNA(miR-23a-3p), cell invasion(-);cell growth(-); Non-small cell lung cancer, ceRNA(miR-21), AKT signaling pathway(+);radiosensitivity(+);apoptosis process(-); Vascular calcification, ceRNA(miR-26b-5p), cell differentiation(+);calcium signaling pathway(+); End-stage renal disease, ceRNA(miR-21), WNT/beta-catenin signaling pathway(+); Oral squamous cell carcinoma, ceRNA(miR-21), cell proliferation(+);cell invasion(+);cell migration(+);epithelial to mesenchymal transition(+); Non-small cell lung cancer, ceRNA(miR-205), cell proliferation(-);cell migration(-);cell growth(-);cell invasion(-); Hepatocellular carcinoma, ceRNA(miR-21), cell proliferation(+);tumor growth(+);chemoresistance(+);; Lung cancer, ceRNA(miR-29-3p), angiogenesis(-); PMID 28472815, 28526319, 23933812, 29225772, 28686971, 27034004, 26511107, 26404135, 33121268, 32020207, 32347320, 34526907 and 4 more
- RECK (reversion inducing cysteine rich protein with kazal motifs): Hepatocellular carcinoma, ceRNA(miR-135b), cell invasion(-); Hepatocellular carcinoma, ceRNA(miR-135b), cell migration(-);cell invasion(-); PMID 32257946, 30733959
- RUNX2 (RUNX family transcription factor 2): Osteoporosis, ceRNA(miR-498), cell differentiation(+); PMID 31599401
- RUNX3 (RUNX family transcription factor 3): Liver cancer, cell growth(-); PMID 30774011
- SERCA2b: Diabetic retinopathy, apoptosis process(-);inflammatory response(-); PMID 32467994
- SKP2 (S-phase kinase associated protein 2): Colorectal cancer, ceRNA(miR-[0-9]4a), apoptosis process(-);cell autophagy(-); PMID 33416133
- SNAI1 (snail family transcriptional repressor 1): Oral squamous cell carcinoma, cell proliferation(+);cell invasion(+);cell migration(+);epithelial to mesenchymal transition(+); PMID 30576678
- SNORD50A (small nucleolar RNA, C/D box 50A): Breast cancer, host(snoRNA), apoptosis process(+); PMID 18836484
- SPRY2 (sprouty RTK signaling antagonist 2): Ovarian cancer, ceRNA(miR-21), cell proliferation(+); PMID 29896229
- TIMP2 (TIMP metallopeptidase inhibitor 2): Osteosarcoma, ceRNA(miR-203a), cell growth(-);cell metastasis(-); PMID 29414815
- TIMP3 (TIMP metallopeptidase inhibitor 3): Pneumonia, ceRNA(miR-222-3p), cell viability(-);inflammatory response(+); PMID 33760178
- TLR10 (toll like receptor 10): Liver fibrosis, ceRNA(miR-433-3p), NF-kB signaling pathway(+); PMID 34903500
- TLR4 (toll like receptor 4): Cardiomyopathy, ceRNA(miR-1-4p), cell invasion(+);apoptosis process(-);TLR4/NF-kB signaling pathway(+);inflammatory response(+); PMID 31865425
- UPF1 (UPF1 RNA helicase and ATPase): Osteoporosis, interact with protein, cell differentiation(+); PMID 33006314
- vimentin: Oral squamous cell carcinoma, cell proliferation(+);cell invasion(+);cell migration(+);epithelial to mesenchymal transition(+); PMID 30576678
- YBX1 (Y-box binding protein 1): Gastric cancer, interact with protein, cell cycle(-); Abdominal aortic aneurysm, cell proliferation(-);apoptosis process(+); PMID 25959498, 31534503

Negatively regulated targets (41):
- MIR135B (microRNA 135b): Non-small cell lung cancer, sponge, tumorigenesis(-);radiosensitivity(+); PMID 28117028
- MIR137 (microRNA 137): Osteoarthritis, cell proliferation(-);apoptosis process(+); PMID 33215412
- miR-18a-5p: Malignant glioma, sponge, cell proliferation(-);cell migration(-);cell invasion(-); PMID 30078184
- miR-21-5p: Osteoarthritis, apoptosis process(+);autophagic response(-); PMID 25196583
- PIK3CA (phosphatidylinositol-4,5-bisphosphate 3-kinase catalytic subunit alpha): Esophagus squamous cell carcinoma, PI3K/AKT/mTOR signaling pathway;cell proliferation(-);cell migration(-); PMID 30368517
- miR-223-3P: Chronic heart failure, sponge, cell proliferation(-);apoptosis process(+);inflammatory response(+); PMID 32926880
- MIR301A (microRNA 301a): Esophageal cancer, sponge, cell proliferation(+);cell metastasis(+);apoptosis process(-); PMID 29386089
- E2F1 (E2F transcription factor 1): Gastric cancer, cell proliferation(-); Non-small cell lung cancer, cell proliferation(-);apoptosis process(+); PMID 24884417, 24357161
- miR-196a-5p: Triple-receptor negative breast cancer, sponge, cancer progression(-);cell proliferation(-);cell invasion(-); PMID 29793177
- CDK1 (cyclin dependent kinase 1): Cervical cancer, cell migration(+);cell invasion(+); PMID 32105659
- miR-135a: Atherosclerosis, sponge, inflammatory response(-);lipid metabolic process(-); PMID 31545249
- ZBTB7A (zinc finger and BTB domain containing 7A): Osteosarcoma, interact with protein, apoptosis process(+); PMID 30753838
- miR-26a: Atherosclerosis, sponge, apoptosis process(+);cell autophagy(-); PMID 30468731
- MMP9 (matrix metallopeptidase 9): Inflammatory bowel disease, cell injury(-); Pre-eclampsia, cell proliferation(+);cell migration(-);cell invasion(-); PMID 31652976, 32194641
- GSTM3 (glutathione S-transferase mu 3): Malignant glioma, cell proliferation(+);cell migration(+);cell invasion(+); PMID 31172354
- IL10 (interleukin 10): Colorectal cancer, NF-kB signaling pathway(-);ERK1/1 signaling pathway(-);tumorigenesis(-); PMID 28099146
- MIR23A (microRNA 23a): Brain injury, sponge, cell injury(+);hippocampal neuron function(-); Non-small cell lung cancer, sponge, tumorigenesis(-); Lung cancer, sponse, cell proliferation;cell invasion;cell metastasis;apoptosis process; PMID 29428721, 28059053, 30417217
- MIR18A (microRNA 18a): Gastric cancer, sponge, cytotoxicity(-); PMID 32538667
- MT-CO2 (mitochondrially encoded cytochrome c oxidase II): Chronic nonbacterial prostatitis, histone modification, cell proliferation(-);cell injury(+); PMID 30892130
- EGFR (epidermal growth factor receptor): Lung adenocarcinoma, chemoresistance(+); PMID 25925741
- IGF1R (insulin like growth factor 1 receptor): Lung adenocarcinoma, chemoresistance(+); PMID 25925741
- STAT3 (signal transducer and activator of transcription 3): Cervical cancer, chemosensitivity(+);apoptosis process(+); Autoimmune disease, ubiquitination, cell differentiation(-); PMID 30352127, 31978798
- MIR222 (microRNA 222): Gastric cancer, sponge, cell proliferation(-); Malignant glioma, sponge, tumor-suppressive function(+); B lymphocytic leukaemia, sponge, cell proliferation(-);apoptosis process(+); PMID 29098549, 26370254, 31594210
- MTOR (mechanistic target of rapamycin kinase): Coronary artery disease, cancer progression(-); Esophagus squamous cell carcinoma, PI3K/AKT/mTOR signaling pathway;cell proliferation(-);cell migration(-); PMID 29267258, 30368517
- EZH2 (enhancer of zeste 2 polycomb repressive complex 2 subunit): Urinary bladder cancer, transcriptional regulation, apoptosis process(+); Allergic rhinitis, transcriptional regulation, cell differentiation(-); PMID 29445179, 31841965
- miR-126-3p: Hepatocellular carcinoma, sponge, chemoresistance(-); PMID 31235746
- TBX21 (T-box transcription factor 21): Allergic rhinitis, transcriptional regulation, cell differentiation(-); PMID 31841965
- ABCA1 (ATP binding cassette subfamily A member 1): Atherosclerosis, tumorigenesis(+);lipid accumulation(+);cholesterol homeostasis(-); PMID 31830648
- BRCA1 (BRCA1 DNA repair associated): Neuroblastoma, cell cycle(+);apoptosis process(-); PMID 28035057
- LC3II: Malignant glioma, cell autophagy(-);mTOR signaling pathway(+); Malignant glioma, chemoresistance(+);mTOR signaling pathway(+); PMID 30317677
- VEGFA (vascular endothelial growth factor A): Colorectal cancer, NF-kB signaling pathway(-);ERK1/2 signaling pathway(-);tumorigenesis(-); PMID 28099146
- HIPK2 (homeodomain interacting protein kinase 2): Rheumatoid arthritis, DNA methylation, cell proliferation(-);inflammatory response(-); PMID 32141429
- Cyclin B1: Cervical cancer, cell migration(+);cell invasion(+); PMID 32105659
- YY1AP1 (YY1 associated protein 1): Colorectal cancer, tumorigenesis(-); PMID 31619268
- CDK6 (cyclin dependent kinase 6): Gastric cancer, cell proliferation(-); Urinary bladder cancer, RNA stability, cell proliferation(-); Pancreatic cancer, cell proliferation(-); PMID 26278580, 24069260, 24026436
- IL18 (interleukin 18): Rheumatoid arthritis, apoptosis process(-); PMID 31378921
- PARP1 (poly(ADP-ribose) polymerase 1): Epithelial ovarian cancer, transcriptional regulation, chemoresistance(-);cell cycle(-);; PMID 31391118
- MMP2 (matrix metallopeptidase 2): Melanoma, cell migration(-);cell invasion(-); Inflammatory bowel disease, cell injury(-); PMID 26846479, 31652976
- E-cadherin: Oral squamous cell carcinoma, cell proliferation(+);cell invasion(+);cell migration(+);epithelial to mesenchymal transition(+); PMID 30576678
- MIR1297 (microRNA 1297): Cholangiocarcinoma, sponge, cell proliferation(+);cell invasion(+); PMID 33790648
- MIR544A (microRNA 544a): Liver cancer, cell growth(-); PMID 30774011

Targets reported both ways (5):
- AKT1 (AKT serine/threonine kinase 1): Cervical cancer, chemoresistance(-); Abdominal aortic aneurysm, ceRNA(miR-21), cell proliferation(-);apoptosis process(+); Esophagus squamous cell carcinoma, PI3K/AKT/mTOR signaling pathway;cell proliferation(-);cell migration(-); PMID 28472815, 31534503, 30368517
- FOXO1 (forkhead box O1): Malignant glioma, ceRNA(miR-196a-5p), cell stemness(-);tumor malignant transformation(-); Cervical cancer, ceRNA(miR-205;miR-196a), tumorigenesis(-); PMID 28666797, 28671039
- MIR21 (microRNA 21): Cervical cancer, sponge, chemosensitivity(+);apoptosis process(+); Uveal melanoma, sponge, cell migration(+);cell invasion(+);cell viability(+); Pre-eclampsia, cell proliferation(+);cell migration(-);cell invasion(-); Osteoporosis, sponge, apoptosis process(+); Lung cancer, sponse, chemoresistance(+); Laryngeal squamous cell carcinoma, sponge, cell proliferation(+);apoptosis process(-); Gastric cancer, sponge, cell proliferation(+);cell migration(+);cell invasion(+);apoptosis process(-);tumorigenesis(+); PMID 28472815, 30352127, 33273862, 32194641, 32764903, 30417217, 31572003, 31910411; Aids, sponge, apoptosis process(-); PMID 33776993, 34942460
- TGFBR1 (transforming growth factor beta receptor 1): Atrial fibrillation, cell proliferation(-); Diabetic cataract, ceRNA(miR-204-3p), cell migration(+);epithelial to mesenchymal transition(+); PMID 31539152, 34916611
- TP53 (tumor protein p53): Neuroblastoma, cell cycle(+);apoptosis process(-); Non-small cell lung cancer, cell proliferation(+);apoptosis process(-); Pre-eclampsia, cell proliferation(+);cell migration(-);cell invasion(-); Laryngeal squamous cell carcinoma, interact with protein, apoptosis process(+); Gastric cancer, transcriptional regulation, cell migration(+);cell invasion(+);cell metastasis(+); PMID 28035057, 24357161, 32194641, 34497757, 31530437

Targets, other relation (1):
- ANXA2 (annexin A2): Varicosity, interact with protein, cell proliferation(-); PMID 25806802
